# positive regulation of DNA-templated transcription initiation

Organism: Arabidopsis thaliana
Source: Gene Ontology annotations
Aspect: biological process
Evidence codes: IDA direct assay

Any process that activates or increases the frequency, rate or extent of DNA-templated transcription initiation.

Genes annotated directly (1):
- HDG2 (homeodomain GLABROUS 2): involved in, IDA PMID:33631797

Further genes annotated to more specific terms (10):
AT1G45000, AT1G64490, AT2G22370, AT5G03220, AT5G03500, AT5G09240, AT5G42060, KELP, KIWI, RPT4A

Identifier: GO:2000144
Synonyms: positive regulation of DNA-dependent transcription, initiation; positive regulation of DNA-templated transcription, initiation; positive regulation of initiation of DNA-dependent transcription; positive regulation of transcription initiation, DNA-dependent
Parent terms: is a positive regulation of DNA-templated transcription; is a regulation of DNA-templated transcription initiation
Regulates: positively regulates DNA-templated transcription initiation
Child terms with annotated genes: positive regulation of transcription initiation by RNA polymerase II (10)
